Phenotype: eye photoreceptor cell
Species: Danio rerio
Database: ZFIN single-gene phenotypes, by affected structure or process
Identifier: ZFA:0009154
Synonyms: eye photoreceptor cells
Parent terms: is a photoreceptor cell; part of retinal photoreceptor layer; part of retinal outer nuclear layer
Child terms with annotated genes: retinal cone cell (119); retinal rod cell (84)
Aspect: zebrafish anatomy

Genes whose perturbation gives this phenotype (63):
- atp6ap1b (ATPase H+ transporting accessory protein 1b): (photoreceptor outer segment elongated) atp6ap1b<hi112Tg/hi112Tg> ZDB-PUB-081008-15; (malformed) atp6ap1b<hi112Tg/hi112Tg> ZDB-PUB-081008-15; (photoreceptor outer segment malformed) atp6ap1b<hi112Tg/hi112Tg> ZDB-PUB-081008-15
- cpt1aa (carnitine palmitoyltransferase 1Aa (liver)): (cell death increased occurrence) AB + MO1-cpt1aa ZDB-PUB-230505-43; (photoreceptor connecting cilium decreased length) AB + MO1-cpt1aa ZDB-PUB-230505-43
- sec13 (SEC13 homolog, nuclear pore and COPII coat complex component): (endoplasmic reticulum dilated) WT + MO2-sec13 ZDB-PUB-130408-14
- si:ch211-185a18.2 (si:ch211-185a18.2): (ciliary basal body mislocalised) si:ch211-185a18.2<i264/i264> ZDB-PUB-180206-3; (perikaryon mislocalised) si:ch211-185a18.2<i262/i262> ZDB-PUB-180206-3; (apoptotic process increased occurrence) si:ch211-185a18.2<i263/i263> ZDB-PUB-180206-3; 9 more
- ninl (ninein-like): (photoreceptor outer segment decreased length) TL + MO1-ninl ZDB-PUB-151021-4; (intracellular protein localization disrupted) WT + MO1-ninl ZDB-PUB-151021-1; (photoreceptor outer segment decreased length) WT + MO1-ninl ZDB-PUB-151021-1; 21 more
- ift74 (intraflagellar transport 74): (photoreceptor connecting cilium decreased distribution) WT + MO2-ift74 ZDB-PUB-210911-10; (photoreceptor connecting cilium decreased amount) WT + MO2-ift74 ZDB-PUB-210911-10; (cell body increased amount) ift74<ouc2031/ouc2031>; ouc2001Tg ZDB-PUB-210911-10; 13 more
- bru: (decreased amount) bru<m148/m148> (AB) ZDB-PUB-970210-22
- rpgrip1 (RPGR interacting protein 1): (ciliary base decreased amount) rpgrip1<fh314/fh314> ZDB-PUB-171206-7; (photoreceptor outer segment absent) rpgrip1<fh314/fh314> ZDB-PUB-171206-7
- pcdh15b (protocadherin-related 15b): (photoreceptor outer segment detached from eye photoreceptor cell photoreceptor inner segment) pcdh15b<uot14/uot14> ZDB-PUB-211022-44; (presynapse decreased amount) pcdh15b<uot15/uot15> ZDB-PUB-211022-44; (photoreceptor outer segment detached from eye photoreceptor cell photoreceptor inner segment) pcdh15b<uot15/uot15> ZDB-PUB-211022-44; 5 more
- kif3a (kinesin family member 3A): (photoreceptor connecting cilium absent) kif3a<ouc2004/ouc2004> ZDB-PUB-210911-10; (photoreceptor connecting cilium absence of anatomical entity) kif3a<ouc2004/ouc2004> ZDB-PUB-210911-10; (degenerate) kif3a<sa1617/sa1617> ZDB-PUB-160730-7; 2 more
- pard3ab (par-3 family cell polarity regulator alpha, b): (has fewer parts of type eye photoreceptor cell photoreceptor connecting cilium) AB/EKW + MO1-pard3ab ZDB-PUB-140822-1; (apical region decreased length) AB/EKW + MO1-pard3ab ZDB-PUB-140822-1; (establishment of apical/basal cell polarity decreased process quality) AB/EKW + MO1-pard3ab ZDB-PUB-140822-1; 2 more
- psmd2 (proteasome 26S subunit ubiquitin receptor, non-ATPase 2): (absent) psmd2<tju3/tju3> (TU) ZDB-PUB-190110-6
- eys (EGF-like photoreceptor maintenance factor): (opsin transport disrupted) AB + MO1-eys + MO2-eys ZDB-PUB-210131-6; (synapse mislocalised) eys<rmc101/rmc101> (TL) ZDB-PUB-180728-4; (absent) eys<rmc101/rmc101> (TL) ZDB-PUB-180728-4; 9 more
- dync1h1 (dynein, cytoplasmic 1, heavy chain 1): (photoreceptor outer segment decreased length) TL + MO1-dync1h1 ZDB-PUB-151021-4; (synapse malformed) WT + MO1-dync1h1 ZDB-PUB-100427-11; (synapse malformed) dync1h1<mw20/mw20> ZDB-PUB-100427-11; 10 more
- sgo1 (shugoshin 1): (cell body increased distribution) sgo1<hu13334/hu13334> (TL) ZDB-PUB-220312-4
- atp6v1e1b (ATPase H+ transporting V1 subunit E1b): (photoreceptor outer segment decreased size) atp6v1e1b<hi577aTg/hi577aTg> ZDB-PUB-081008-15
- rp1l1a (rp1 like 1a): (decreased functionality) rp1l1a<ua5017/ua5017> (AB) ZDB-PUB-201004-1
- rer1 (retention in endoplasmic reticulum sorting receptor 1): (photoreceptor outer segment decreased size) AB + MO2-rer1 ZDB-PUB-130403-6; (photoreceptor outer segment decreased amount) AB + MO2-rer1 ZDB-PUB-130403-6
- pdzd7a (PDZ domain containing 7a): (apoptotic) AB + MO1-pdzd7a ZDB-PUB-100511-5; (photoreceptor connecting cilium physical object quality) AB + MO1-pdzd7a ZDB-PUB-100511-5
- abhd12 (abhydrolase domain containing 12, lysophospholipase): (decreased amount) WT + MO3-abhd12 ZDB-PUB-161129-6
- cdh6 (cadherin 6): (decreased amount) WT + MO3-cdh6 ZDB-PUB-080602-8; (decreased amount) WT + MO1-cdh6 ZDB-PUB-080602-8
- poc5 (POC5 centriolar protein homolog (Chlamydomonas)): (photoreceptor outer segment decreased length) TL + MO3-poc5 ZDB-PUB-171223-8; (photoreceptor outer segment decreased length) TL + MO4-poc5 ZDB-PUB-171223-8
- tli: (photoreceptor outer segment absent) tli<rw18/rw18> ZDB-PUB-081001-18
- prkci (protein kinase C, iota): (apical region decreased length) AB/EKW + MO1-prkci ZDB-PUB-140822-1
- lca5 (lebercilin LCA5): (cilium increased distribution) lca5<zf3156/zf3156> ZDB-PUB-190729-7; (photoreceptor inner segment mislocalised) lca5<zf3156/zf3156> ZDB-PUB-190729-7
- cdipt (CDP-diacylglycerol--inositol 3-phosphatidyltransferase (phosphatidylinositol synthase)): (chromatin condensed) cdipt<hi559Tg/hi559Tg> ZDB-PUB-110706-10; (decreased amount) cdipt<nt9/nt9> ZDB-PUB-050318-11
- cc2d2a (coiled-coil and C2 domain containing 2A): (axoneme decreased length) cc2d2a<w38/w38> ZDB-PUB-110811-12; (photoreceptor outer segment decreased length) cc2d2a<w38/w38> ZDB-PUB-110811-12; (photoreceptor outer segment membrane disorganized) cc2d2a<w38/w38> ZDB-PUB-110811-12; 7 more
- llgl2 (LLGL scribble cell polarity complex component 2): (alignment eye photoreceptor cell) llgl2<to6/+> + MO1-llgl2 ZDB-PUB-190425-8; (mislocalised) llgl2<to6/to6> + MO1-llgl2 ZDB-PUB-190425-8; (alignment eye photoreceptor cell) llgl2<to6/to6> + MO1-llgl2 ZDB-PUB-190425-8
- popdc1 (popeye domain cAMP effector 1): (photoreceptor outer segment absent) WT + MO1-popdc1 ZDB-PUB-140513-130; (immature) WT + MO1-popdc1 ZDB-PUB-140513-130
- prom1b (prominin 1 b): (photoreceptor cell outer segment organization decreased process quality) prom1b<hzu8/hzu8> ZDB-PUB-190801-20; (photoreceptor disc membrane malformed) prom1b<hzu8/hzu8> ZDB-PUB-190801-20; (photoreceptor disc membrane disorganized) prom1b<hzu8/hzu8> ZDB-PUB-190801-20; 1 more
- ift57 (intraflagellar transport 57 homolog (Chlamydomonas)): (photoreceptor outer segment disheveled) ift57<hi3417Tg/hi3417Tg> ZDB-PUB-090116-17; (photoreceptor outer segment decreased length) ift57<hi3417Tg/hi3417Tg> ZDB-PUB-090116-17; (vesicle membrane present) ift57<hi3417Tg/hi3417Tg> ZDB-PUB-080527-11
- aipl2: (quality) aipl2<s341> ZDB-PUB-060503-2; (degenerate) aipl2<s341/s341>; oki061Tg ZDB-PUB-200131-6
- gdf6a (growth differentiation factor 6a): (decreased amount) gdf6a<m233/m233> (AB) ZDB-PUB-101115-22
- lim: (quality) lim<s382> ZDB-PUB-060503-2
- slc45a2 (solute carrier family 45 member 2): (apoptotic) slc45a2<unspecified> ZDB-PUB-090526-16
- tyr (tyrosinase): (membrane immature) tyr<tk20/tk20> ZDB-PUB-121206-42
- prpf31 (PRP31 pre-mRNA processing factor 31 homolog (yeast)): (decreased amount) prpf31<hzu12/hzu12> ZDB-PUB-210123-13
- adgrv1 (adhesion G protein-coupled receptor V1): (cell body mislocalised) adgrv1<rmc22/rmc22> (AB) ZDB-PUB-230628-53
- ift88 (intraflagellar transport 88 homolog): (apoptotic) ift88<tz288/tz288> ZDB-PUB-151021-1; (photoreceptor connecting cilium absence of anatomical entity) ift88<tz288/tz288> ZDB-PUB-210911-10; (cilium absent) ift88<tz288/tz288> ZDB-PUB-080527-11; 6 more
- fad: (absent) fad<tm63c/tm63c> ZDB-PUB-061010-4
- mak (male germ cell-associated kinase): (quality) mak<s351> ZDB-PUB-060503-2; (lacks all parts of type eye photoreceptor cell axoneme) mak<s351/s351> ZDB-PUB-240530-15; (photoreceptor cell cilium absent) mak<s351/s351> ZDB-PUB-240530-15; 9 more
- atp6v0ca (ATPase H+ transporting V0 subunit ca): (photoreceptor outer segment decreased size) atp6v0ca<hi1207Tg/hi1207Tg> ZDB-PUB-081008-15
- atg7 (ATG7 autophagy related 7 homolog (S. cerevisiae)): (decreased amount) atg7<sa14768/sa14768>; cu7Tg ZDB-PUB-190529-1; (degenerate) atg7<sa14768/sa14768>; cu7Tg ZDB-PUB-190529-1
- ahi1 (Abelson helper integration site 1): (photoreceptor connecting cilium decreased amount) ahi1<lri46/lri46> ZDB-PUB-170125-1
- uba2 (ubiquitin-like modifier activating enzyme 2): (decreased distribution) uba2<nni101/nni101> (AB/TL) ZDB-PUB-210528-4
- ift54 (intraflagellar transport 54): (apoptotic) traf3ip1<tp49d/tp49d> ZDB-PUB-031001-9; (decreased amount) traf3ip1<m649/m649> (AB) ZDB-PUB-970210-22; (nucleus condensed) traf3ip1<tp49d/tp49d> ZDB-PUB-031001-9
- chd7 (chromodomain helicase DNA binding protein 7): (absent) AB + MO1-chd7 ZDB-PUB-120301-9
- ran (RAN, member RAS oncogene family): (absent) ran<tju4/tju4> (TU) ZDB-PUB-190110-6
- slbp (stem-loop histone mRNA binding protein): (decreased amount) slbp<ty77e/ty77e> ZDB-PUB-190130-16
- tmem216 (transmembrane protein 216): (photoreceptor disc membrane shortened) tmem216<zf3395/zf3395> (AB/TU) ZDB-PUB-200721-5; (photoreceptor outer segment morphology) tmem216<zf3395/zf3395> (AB/TU) ZDB-PUB-200721-5; (vacuole increased amount) tmem216<zf3395/zf3395> (AB/TU) ZDB-PUB-200721-5
- pde6c (phosphodiesterase 6C, cGMP-specific, cone, alpha prime): (photoreceptor outer segment morphology) pde6c<rw76a/rw76a> ZDB-PUB-081001-18
- dzank1 (double zinc ribbon and ankyrin repeat domains 1): (photoreceptor outer segment decreased length) TL + MO2-dzank1 ZDB-PUB-151021-4; (photoreceptor outer segment morphology) TL + MO2-dzank1 ZDB-PUB-151021-4; (lacks parts or has fewer parts of type eye photoreceptor cell photoreceptor outer segment) TL + MO2-dzank1 ZDB-PUB-151021-4; 12 more
- srrm3 (serine/arginine repetitive matrix 3): (photoreceptor outer segment disorganized) srrm3<crg3/crg3> ZDB-PUB-220722-6; (photoreceptor outer segment decreased length) srrm3<crg3/crg3> ZDB-PUB-220722-6
- rdh12 (retinol dehydrogenase 12): (photoreceptor inner segment mislocalised) rdh12<zf3693/zf3693> ZDB-PUB-210828-37
- ift172 (intraflagellar transport 172): (photoreceptor outer segment absent) ift172<hi2211Tg/hi2211Tg> ZDB-PUB-090116-17; (nucleus decreased length) ift172<hi2211Tg/hi2211Tg> ZDB-PUB-090116-17; (photoreceptor inner segment membrane disorganized) ift172<hi2211Tg/hi2211Tg> ZDB-PUB-090116-17; 3 more
- ush2a (Usher syndrome 2A (autosomal recessive, mild)): (photoreceptor inner segment increased accumulation eye photoreceptor cell vesicle) ush2a<hzu6/hzu6> ZDB-PUB-231010-56; (photoreceptor outer segment increased accumulation eye photoreceptor cell vesicle) ush2a<hzu6/hzu6> ZDB-PUB-231010-56; (photoreceptor outer segment decreased length) ush2a<hzu6/hzu6> ZDB-PUB-180923-3; 8 more
- ssd: (decreased amount) ssd<s386/s386> ZDB-PUB-051207-7; (quality) ssd<s386> ZDB-PUB-060503-2
- cerkl (CERK like autophagy regulator): (photoreceptor outer segment detached from eye photoreceptor cell photoreceptor inner segment) cerkl<hzu3/hzu3> ZDB-PUB-170412-3
- dact2 (dishevelled binding antagonist of beta catenin 2): (photoreceptor disc membrane disorganized) AB + MO1-dact2 ZDB-PUB-200527-12; (irregular spatial pattern) AB + MO5-dact2 ZDB-PUB-200527-12
- ctbp2a (C-terminal binding protein 2a): (cytoskeleton of presynaptic active zone decreased length) WT + MO1-ctbp2a ZDB-PUB-050201-3
- mti: (quality) mti<s512> ZDB-PUB-060503-2; (quality) mti<s113> ZDB-PUB-060503-2; (decreased amount) mti<s113/s113> ZDB-PUB-051207-7; 4 more
- atp6v0d1 (ATPase H+ transporting V0 subunit d1): (malformed) atp6v0d1<hi2188bTg/hi2188bTg> ZDB-PUB-081008-15; (photoreceptor outer segment malformed) atp6v0d1<hi2188bTg/hi2188bTg> ZDB-PUB-081008-15; (photoreceptor outer segment elongated) atp6v0d1<hi2188bTg/hi2188bTg> ZDB-PUB-081008-15
- dctn1a (dynactin subunit 1a): (shape) dctn1a<m632/m632> (AB) ZDB-PUB-970210-22; (decreased amount) AB + MO1-dctn1a ZDB-PUB-070907-33; (decreased amount) dctn1a<m632/m632> (AB) ZDB-PUB-070907-33; 1 more

Further genes annotated to more specific terms (108):
grk7a, znf644a, six7, ush1c, id2a, wfs1a, sacs, atp6v0e1, cfap20, mks1, pomt1, tgif1, mir18b, kif17, nek2, rp2, pomgnt1, cdk1, shha, grna, gja9a, tbx2b, crb2b, mir18c, uhrf1,
irx1a, neurod1, rab8a, chm, gnl2, dnmt1, unc119c, crb2a, rpgrb, pomt2, ndrg1a, b9d2, nsfa, thrb, exoc5, stra6l, napbb, gucy2f, znf513a, kif3b, mpv17, cep290, ttll11, panx1a, ift38,
synj1, snrnp200, rab11fip4a, emc3, mcu, panx1b, foxd1, abcc4, pdx1, dync1li1, clcc1, gatd3l, mmachc, nrl, pde6a, chaf1b, guca1c, cplx4a, eml1, vps11, dhdds, tulp1a, yoi, insm1a, nr2e3,
irx7, banp, tmem67, sigmar1, grk1b, prim1, atoh7, tctn1, vps16, hes4, epb41l5, slc7a14a, egr1, rpgrip1l, foxq2, sf3b4, ift70, kcnj13, dre-mir-216a, mmp14a, ehmt2, adipor1b, poc1b, rho, pitpnb,
snx5, tubgcp4, cacna1fa, mir18a, ahctf1, cdhr1a, arl13b, get1
